Abnormal epidermal morphology
Homo sapiens, Human Phenotype Ontology gene annotations

An abnormality of the morphology of the epidermis.

Identifier: HP:0011124
Synonyms: Abnormality of epidermal morphology
Parent terms: is a Abnormal skin morphology
Child terms with annotated genes: Epidermal acanthosis (61); Civatte bodies (3); Abnormal epidermis stratum granulosum morphology (3); Abnormal epidermal protein expression (2); Abnormal keratinocyte morphology (1); Abnormal rete ridge morphology (1); Scaling skin (58); Acantholysis (10); Spongiosis (6)

Genes with this phenotype in their diseases (4):
- AAGAB (alpha and gamma adaptin binding protein): Punctate palmoplantar keratoderma type 1 (ORPHA:79501, very frequent)
- COL14A1 (collagen type XIV alpha 1 chain): Punctate palmoplantar keratoderma type 1 (ORPHA:79501, very frequent)
- CYP26C1 (cytochrome P450 family 26 subfamily C member 1): Focal facial dermal dysplasia type IV (ORPHA:398189, frequent)
- LRP1 (LDL receptor related protein 1): Atrophoderma vermiculata (ORPHA:79100, very frequent)

Further genes annotated to more specific terms (105):
ABCA12, ABCC6, ADAM17, AKT1, ALOX12B, ALOXE3, ASPRV1, ATP2A2, ATP2C1, CARD14, CARMIL2, CASP14, CAST, CCDC91, CDSN, CERS3, CHUK, CIB1, CLDN1, CSTA, CYP4F22, DCAF17, DCLRE1C, DNM1L, DONSON,
DSC3, DSG1, DSP, EBP, ECM1, EGFR, ELOVL1, ELOVL4, ENPP1, EXPH5, FERMT1, FLG, FLG2, GJA1, GJB2, GJB3, GJB6, GNB2, GRHL2, HLA-B, IKZF1, IL1RN, IL2RA, IL36RN, IL7R,
INSR, IRF4, JUP, KDSR, KIF11, KIT, KLK11, KRT1, KRT10, KRT13, KRT16, KRT2, KRT6C, KRT74, KRT9, LDHA, LIPN, LMNA, LORICRIN, LRBA, MBTPS2, MPDU1, MPV17, NIPAL4, NLRP1,
NSDHL, OSMR, PERP, PKP1, POGLUT1, PPP2R3C, RAG1, RAG2, RASA1, RECQL, RIGI, RNF168, SAMHD1, SASH1, SDR9C7, SERPINB7, SERPINB8, SLC27A4, SLURP1, SMARCAD1, SPINK5, SULT2B1, TGM1, TGM5, TUFT1,
WNT10A, XYLT1, XYLT2, ZMPSTE24, ZNF750
